extracellular matrix
Xenopus tropicalis, Gene Ontology annotations

A structure lying external to one or more cells, which provides structural support, biochemical or biomechanical cues for cells or tissues.

Identifier: GO:0031012
Synonyms: proteinaceous extracellular matrix
Parent terms: is a external encapsulating structure
Child terms with annotated genes: basement membrane (50); interstitial matrix (15); network-forming collagen trimer (6); specialized extracellular matrix (17); basement membrane/interstitial matrix interface (2)
Aspect: cellular component
Evidence codes: IBA biological aspect of ancestor; IEA electronic annotation; ISS sequence or structural similarity

Genes annotated directly (1):
- ndnf (neuron-derived neurotrophic factor): located in, ISS

Genes annotated directly: located in, IEA | is active in, IBA (19):
adamts1, adamts15, adamts5, adamts8, amelx, coch, col6a2, efemp2, fbln5, gpc1, gpc2, gpc4, gpc6, ltbp1, ltbp4, mgp, spon1, spon2, vit

Genes annotated directly: located in, IEA (41):
chadl, col6a1, efemp1, eln1, gpc3, gpc5, LOC100489571, LOC100489735, LOC100489842, LOC100491214, LOC100491547, LOC100493912, LOC101731804, LOC105945675, LOC116408605, LOC116408897, LOC116408899, mmp1, mmp11, mmp13, mmp13l, mmp14, mmp15, mmp16, mmp17,
mmp19, mmp19l, mmp2, mmp20, mmp21, mmp21l, mmp23b, mmp24, mmp25, mmp28, mmp3, mmp7, mmp8, mmp9, mmp9.2, pxdn

Genes annotated directly: is active in, IBA (211):
loxl3 LOC100493748 rarres2 col3a1 LOC100490846 loxl4 ctgfl adamts3 fcn2 LOC108647333 LOC116406955 LOC100485478 adamts7 LOC100496148 LOC100494113 LOC100485343 fcn2l col4a6 pcsk6 adamts4 lrg1 LOC116410492 adamtsl5b LOC116410412 LOC100497309
LOC594984 comp adamtsl2 LOC108647649 col21a1 thsd4 plod1 LOC100496532 col4a5 col5a2 LOC100495707 col4a2 LOC116408594 LOC100485381 ltbp3 angptl1 angptl2 adamtsl3 col11a2 spock3 adamts9 hpx muc5acl adamtsl1 adamts20
fbln7 fgl1l LOC100498542 LOC100495470 otog thbs1 LOC100487633 col26a1 col28a1 otogl2 fcn3.2 matn3 matn4 ccn2 ccn3 col9a1 frem1l thdl18 fcn1 cspg4b LOC100492329 LOC100490088 blc2l14 vtn col4a1
plod2 ccn6 adamts17 mfap4.2 LOC100488932 tnc LOC448367 angptl3 col18a1 timp4 thbs3 frem2 LOC100487773 ccn1l LOC100124781 adamts10 ahsg LOC100495290 col7a1 ccn5 LOC105947509 LOC100497570 LOC116407812 angptl4 fgl2
thbs4 angptl7 LOC116410388 LOC100497727 col9a2 LOC101730747 adgre2 MGC107780 thbs2 tgm4 lox fibcd1 LOC100488177 loxl1 LOC116410389 LOC116411489 col1a1 reln tgfbi timp3 matn1 angpt2 angpt4 LOC100494280 LOC100486832
LOC100492852 LOC116406488 otogl hpse2 cspg4 XB995277 epyc lgals3 LOC100485272 col5a3 fras1 adamtsl4 LOC116406577 LOC100497845 LOC116406427 plod3 sparc muc5ac LOC101733070 ccn4 prg4 adamts14 ogn tnxb tlrs5
adamts18 postn sspo LOC100493606 spock2 angptl6 LOC101731636 gpld1 adamts6 LOC100498539 gfod2 adamts16 tecta LOC116411653 col17a1 LOC101733339 LOC100488486 col5a1 muc2 colec12 frem3 vwf ecm2.2 LOC100496379 col27a1
col11a1 vwa1 adamts2 optc angpt1 hpse emid1 LOC100485772 angptl5 oc90 ccn1 col1a2 f2 LOC108647843 adamts12 LOC100491016 htra1 timp2 LOC100488471 adamts13 muc19 adamts19 MGC108470 ucma fbln1
ecm2 MGC107908 angpt4.2 LOC100491712 otol1 frem1 LOC100495637 LOC100485312 matn2 timp1 LOC101733516

Further genes annotated to more specific terms (64):
ntn4, col16a1, zp2, LOC100497279, hspg2, hapln4, mfap5, impg1, col9a3, agrn, lama2, zp4, fbn2, loxl2, nid1, ntn1, lamb3, rbp3, col22a1, anxa1, LOC100497103, nid2, sftpa1, fbn1, qars1,
col15a1, XB5969698, col12a1, lamb2, egflam, impg2, ncan, dag1, lamc2, vwa2, vcan, lama4, papln, lamc1, smoc1, bcan, lamb4, col6a5, col24a1, anxa1.3, lama3, LOC100494768, zp3.2, LOC100494394, fbn3,
lama5, acan, col14a1, zp4.2, ccdc80, hapln3, zp3, lama1, lamb1, hapln1, mfap2, col6a6, anxa1.2, anxa2
